microRNA set: positive regulation of double-strand break repair via homologous recombination
Species: Homo sapiens
Database: miEAA, miRPathDB GO Biological process mature

microRNAs (1):
hsa-miR-4799-5p
